# Hematopoietic stem cell, Artery

Organism: Mus musculus
Source: CellMarker 2.0
Tissue: Artery
Condition: normal

Marker genes (1):
- Gfi1b (growth factor independent 1B): experiment (PMID 31501518)

Cell Ontology: CL:0000037
Papers: Tracing the first hematopoietic stem cell generation in human embryo by single-cell RNA sequencing. Cell research 2019 (PMID 31501518)
